Organism: Gallus gallus
Source: Gene Ontology annotations
Aspect: biological process
Evidence codes: IBA biological aspect of ancestor; IEA electronic annotation

Genes annotated directly (1):
- ANGEL2 (angel homolog 2): involved in, IBA; IEA

GO term: mitochondrial mRNA 3'-end processing
Any process involved in forming the mature 3' end of an mRNA molecule that derives from the mitochondrial genome.
Identifier: GO:0090616
Parent terms: is a mitochondrial RNA 3'-end processing; is a mRNA 3'-end processing; is a mitochondrial mRNA processing
